# regulation of protein neddylation

Organism: Canis lupus familiaris
Source: Gene Ontology annotations
Aspect: biological process
Evidence codes: IEA electronic annotation

Any process that modulates the frequency, rate or extent of protein neddylation.

Genes annotated directly: involved in, IEA (4):
- DCUN1D1 (defective in cullin neddylation 1 domain containing 1)
- DCUN1D3 (defective in cullin neddylation 1 domain containing 3)
- EPAS1 (endothelial PAS domain protein 1)
- HIF1A (hypoxia inducible factor 1 subunit alpha)

Further genes annotated to more specific terms (3):
A0A8I3P8I3 DCUN1D4 DCUN1D5

Identifier: GO:2000434
Synonyms: regulation of RUB1-protein conjugation
Parent terms: is a regulation of protein modification by small protein conjugation or removal
Regulates: regulates protein neddylation
Child terms with annotated genes: negative regulation of protein neddylation (1); positive regulation of protein neddylation (5)
